Set: hsa-miR-4656
Species: Homo sapiens
Database: Harmonizome dataset TargetScan Predicted Conserved microRNA Targets
Link: http://www.targetscan.org/cgi-bin/targetscan/vert_70/targetscan.cgi?mirg=hsa-miR-4656
Set type: microRNA
Association: target gene-microRNA associations predicted using conserved miRNA seed sequences
Measurement: association by computational motif search

Genes (236):
SASH1, ARHGAP42, TMBIM1, ADCY10, RUNDC1, RREB1, NCK1, TCF12, UBAP2L, GP9, ANTXR1, YWHAH, ATF7IP, AKR1E2, CRLF3, SFXN2, GCAT, TAB2, IL22RA1, ZSWIM5, FOXJ2, PEAK1, SEMA5B, AHCY, SIGMAR1,
LDOC1, MLLT6, PRRX1, RAB8A, BSDC1, NAA80, NCAN, ERI3, MYO1C, CHD5, HHLA2, CDC42EP2, CCSER2, VWA3A, RECQL5, KIAA1755, RPH3A, OSBPL7, MARCHF1, SRSF1, PIM2, SZRD1, KRT8, SCD, JADE2,
DCAF7, MDGA1, KLLN, TAGLN, SLC48A1, MCTP2, CPNE5, NECAB3, LRP4, MRPS14, CYP26B1, THSD4, MOBP, NCDN, CNNM1, MIX23, ZNF609, CAPRIN1, PHF21A, ENC1, ITM2C, ENAH, MINDY2, ELAVL3, DHDDS,
SSBP2, ZNRF1, SRGAP1, PTPN14, RFXAP, SOX4, NUAK1, LRP6, ADAMTS6, LINC01465, DEDD, RALGPS1, PRKRIP1, SDC3, PCDHGB1, PCDHGA8, PCDHGA2, PCDHGA3, PCDHGA1, PCDHGA7, PCDHGA4, PCDHGA5, PCDHGA12, PCDHGB2, PCDHGC3,
PCDHGA6, PCDHGB3, PCDHGA9, PCDHGB4, PCDHGB5, PCDHGB6, PCDHGB7, PCDHGC5, PCDHGC4, PCDHGA10, PCDHGA11, CSRP1, ZFYVE27, ERMN, CLPB, TSPAN3, CHRDL1, LRCH4, TBL1XR1, TXLNG, ZDHHC9, GPAT2, GEMIN8, CACNG3, MORF4L2,
PMVK, TUFT1, GAB1, RBM15B, SLC45A3, PFAS, ZC3H10, PAN3, IVD, MS4A10, CRISPLD2, TRAF4, NFIB, NAA60, ILK, PHF19, MMAB, STX1B, FBXL16, UBN1, KIAA0930, TOB2, NFIX, FAM13A, PRPF40B,
NCOR1, CUEDC1, TANC2, HIF1AN, CRKL, UBE2R2, PLEKHA8, ST8SIA3, OPRL1, CADM3, LZTS3, EPB41, GIT1, MTCH1, NR2F1, HIF3A, TYRO3, SLC37A2, EPHA10, FGF11, ZHX3, MARK4, ST8SIA4, PLEKHM3, AQP5,
EPHA8, RNASEH2C, FRMPD4, SOX12, WDFY1, SLC7A1, TXLNA, NALF2, MPP2, STK40, FLT1, HPN, KREMEN1, DELE1, SNX20, SV2A, DBNDD1, SCAI, FAIM2, RAB3IL1, PFKFB2, ABCD1, ENOSF1, CNIH2, SLC7A6,
UBOX5, ZMIZ2, SIPA1L3, PTAR1, PHF24, TMCC3, STXBP4, PDE4D, MPIG6B, MARCHF3, DCX, SETBP1, GABRA4, RBM14, FAXC, SIK3, LDLRAD2, SSH2, GLDN, UBFD1, LEP, STX17, SRCIN1, BAG1, CLCN5,
SLC46A1, AAK1, NFAT5, NFIA, MAPT, ANKRD52, FOXN3, C1orf21, ZNF618, STUM, THRB
